familial isolated hypoparathyroidism 1
Danio rerio, Alliance of Genome Resources disease annotations

A familial isolated hypoparathyroidism that has material basis in heterozygous, homozygous, or compound heterozygous mutation in the parathyroid hormone PTH gene on chromosome 11p15.

Identifier: DOID:0061150
Synonyms: Familial Isolated Hypoparathyroidism 1; FIH1; PTH-RELATED DISORDERS
Parent terms: is a autosomal dominant disease; is a autosomal recessive disease; is a familial isolated hypoparathyroidism
Evidence codes: IEA electronic annotation

Associated genes (2):
- pth1b (parathyroid hormone 1b): implicated via orthology, IEA based on PTH (Hsa)
- pth1a (parathyroid hormone 1a): implicated via orthology, IEA based on PTH (Hsa)
